Relations of Homo sapiens TCEANC2 in MSigDB transcription factor motif sets, through Pathway Commons

TCEANC2 has its expression controlled by ELK1; FOXD1; FOXF2; HNF1A; LEF1; MEIS1; SP1; STAT5A.